Disease: INTERSTITIAL NEPHRITIS, KARYOMEGALIC
Species: Homo sapiens
Database: DisGeNET, all sources
UMLS: C3553774
Class: Disease or Syndrome

Score 0.3 or more (1):
FAN1

Score below 0.1, mostly text-mined (8):
- FANCD2 (FA complementation group D2)
- LIPA (lipase A, lysosomal acid type)
- MECP2 (methyl-CpG binding protein 2)
- KIN (Kin17 DNA and RNA binding protein)
- SYNM (synemin)
- RCBTB1 (RCC1 and BTB domain containing protein 1)
- EHMT1 (euchromatic histone lysine methyltransferase 1)
- GOLGA6A (golgin A6 family member A)
